Organism: Mus musculus
Source: Mouse Genome Informatics, Mammalian Phenotype annotations of single-gene genotypes

Genes whose perturbation gives this phenotype (91):
- Aldh1a2 (aldehyde dehydrogenase family 1, subfamily A2): Aldh1a2<tm1Dll>/Aldh1a2<tm1Ipc> PMID:12563036
- Amn (amnionless): Amn<b2b2259Clo>/Amn<b2b2259Clo>
- Ap2b1 (adaptor-related protein complex 2, beta 1 subunit): Ap2b1<b2b2321Clo>/Ap2b1<b2b2321Clo>
- Atmin (ATM interactor): Atmin<gpg6>/Atmin<gpg6> PMID:19235720
- b2b1249Clo: b2b1249Clo/b2b1249Clo
- b2b1430Clo: b2b1430Clo/b2b1430Clo
- b2b145Clo: b2b145Clo/b2b145Clo
- b2b1580Clo: b2b1580Clo/b2b1580Clo
- b2b1827Clo: b2b1827Clo/b2b1827Clo
- b2b191Clo: b2b191Clo/b2b191Clo
- b2b2012.2Clo: b2b2012.2Clo/b2b2012.2Clo
- b2b2012Clo: b2b2012Clo/b2b2012Clo
- b2b2025.2Clo: b2b2025.2Clo/b2b2025.2Clo
- b2b2025Clo: b2b2025Clo/b2b2025Clo
- b2b2101Clo: b2b2101Clo/b2b2101Clo
- b2b2140Clo: b2b2140Clo/b2b2140Clo
- b2b2289Clo: b2b2289Clo/b2b2289Clo
- b2b2350Clo: b2b2350Clo/b2b2350Clo
- b2b243.1Clo: b2b243.1Clo/b2b243.1Clo
- b2b243Clo: b2b243Clo/b2b243Clo
- b2b2588Clo: b2b2588Clo/b2b2588Clo
- b2b2696.2Clo: b2b2696.2Clo/b2b2696.2Clo
- b2b2736.2Clo: b2b2736.2Clo/b2b2736.2Clo
- b2b2736Clo: b2b2736Clo/b2b2736Clo
- b2b2738Clo: b2b2738Clo/b2b2738Clo
- b2b2739Clo: b2b2739Clo/b2b2739Clo
- b2b2821Clo: b2b2821Clo/b2b2821Clo
- b2b2966Clo: b2b2966Clo/b2b2966Clo
- b2b370.1Clo: b2b370.1Clo/b2b370.1Clo
- b2b370Clo: b2b370Clo/b2b370Clo
- b2b383Clo: b2b383Clo/b2b383Clo
- b2b520Clo: b2b520Clo/b2b520Clo
- b2b940Clo: b2b940Clo/b2b940Clo
- b2b954Clo: b2b954Clo/b2b954Clo
- b2b977Clo: b2b977Clo/b2b977Clo
- Cfap45 (cilia and flagella associated protein 45): Cfap45<em1Hmd>/Cfap45<em1Hmd> PMID:33139725
- Cfc1 (cryptic, EGF-CFC family member 1): Cfc1<tm1Mms>/Cfc1<tm1Mms> PMID:10521397
- Chrd (chordin): Chrd<tm1Emdr>/Chrd<tm1Emdr> PMID:12810603
- Chtop (chromatin target of PRMT1): Chtop<tm1a(EUCOMM)Wtsi>/Chtop<tm1a(EUCOMM)Wtsi>
- Cited2 (Cbp/p300-interacting transactivator, with Glu/Asp-rich carboxy-terminal domain, 2): Cited2<tm1Bha>/Cited2<tm1Bha> PMID:15475956; Cited2<tm1Bha>/Cited2<tm1Bha> PMID:15615595
- Cplane1 (ciliogenesis and planar polarity effector 1): Cplane1<b2b012Clo>/Cplane1<b2b012Clo> PMID:25877302
- Cxcr4 (C-X-C motif chemokine receptor 4): Cxcr4<b2b220Clo>/Cxcr4<b2b220Clo>
- Daw1 (dynein assembly factor with WDR repeat domains 1): Daw1<b2b1584Clo>/Daw1<b2b1584Clo>
- Del(16Dgcr2-Hira)1Rak: Del(16Dgcr2-Hira)1Rak/+ PMID:11239417
- Dhx35 (DEAH-box helicase 35): Dhx35<tm1b(EUCOMM)Wtsi>/Dhx35<tm1b(EUCOMM)Wtsi>
- Dnaaf11 (dynein axonemal assembly factor 11): Dnaaf11<tm1.2Hmd>/Dnaaf11<tm1.2Hmd> PMID:27353389
- Dnaaf3 (dynein, axonemal assembly factor 3): Dnaaf3<b2b1739Clo>/Dnaaf3<b2b1739Clo>
- Dnah11 (dynein, axonemal, heavy chain 11): Dnah11<b2b1203Clo>/Dnah11<b2b1203Clo>; Dnah11<b2b1289Clo>/Dnah11<b2b1289Clo>; Dnah11<b2b1727Clo>/Dnah11<b2b1727Clo>
- Dnah5 (dynein, axonemal, heavy chain 5): Dnah5<b2b601Clo>/Dnah5<b2b601Clo>
- Ermp1 (endoplasmic reticulum metallopeptidase 1): Ermp1<b2b2633Clo>/Ermp1<b2b2633Clo>
- Foxh1 (forkhead box H1): Foxh1<b2b2662Clo>/Foxh1<b2b2662Clo>
- Frem2 (Fras1 related extracellular matrix protein 2): Frem2<b2b3270Clo>/Frem2<b2b3270Clo>
- Fuz (fuzzy planar cell polarity protein): Fuz<b2b1273Clo>/Fuz<b2b1273Clo>
- Gbx2 (gastrulation brain homeobox 2): Gbx2<tm1.1Mrt>/Gbx2<tm1.1Mrt> PMID:15996652
- Hoxa1 (homeobox A1): Hoxa1<tm3.1Mrc>/Hoxa1<tm3.1Mrc> PMID:21940751
- Ift140 (intraflagellar transport 140): Ift140<b2b1283Clo>/Ift140<b2b1283Clo>
- Invs (inversin): Invs<inv>/Invs<inv> PMID:16325766
- Jun (Jun proto-oncogene, AP-1 transcription factor subunit): Jun<tm1Wag>/Jun<tm1Wag> PMID:10352021
- Lama5 (laminin, alpha 5): Lama5<b2b2966.1Clo>/Lama5<b2b2966.1Clo>
- Lefty1 (left right determination factor 1): Lefty1<tm1Hmd>/Lefty1<tm1Hmd> PMID:9708731
- Lrp2 (low density lipoprotein receptor-related protein 2): Lrp2<b2b2671Clo>/Lrp2<b2b2671Clo>
- Ltap1 (lipid transport auxiliary protein 1): 4933434E20Rik<tm1a(EUCOMM)Wtsi>/4933434E20Rik<tm1a(EUCOMM)Wtsi>
- Ltbp1 (latent transforming growth factor beta binding protein 1): Ltbp1<tm1Veto>/Ltbp1<tm1Veto> PMID:17804598; Ltbp1<tm2Veto>/Ltbp1<tm2Veto> PMID:17804598; Ltbp1<b2b1000Clo>/Ltbp1<b2b1000Clo>
- Megf8 (multiple EGF-like-domains 8): Megf8<hlb611>/Megf8<hlb611> PMID:18043505
- Mgrn1 (mahogunin, ring finger 1): Mgrn1<md-nc>/Mgrn1<md-nc> PMID:17075880; Mgrn1<md-2J>/Mgrn1<md-2J> PMID:17075880
- Mks1 (MKS transition zone complex subunit 1): Mks1<hlb614>/Mks1<hlb614> PMID:21045211
- Morc2a (microrchidia 2A): Morc2a<em1(IMPC)Wtsi>/Morc2a<em1(IMPC)Wtsi>
- Mrtfb (myocardin related transcription factor B): Mrtfb<Gt(RRJ478)Byg>/Mrtfb<Gt(RRJ478)Byg> PMID:15951419
- Ndst1 (N-deacetylase/N-sulfotransferase (heparan glucosaminyl) 1): Ndst1<b2b2230Clo>/Ndst1<b2b2230Clo>
- Nprl3 (nitrogen permease regulator-like 3): Nprl3<tm1.1Drhi>/Nprl3<tm1.1Drhi> PMID:22538705
- Nrp1 (neuropilin 1): Nrp1<tm1Hfu>/Nrp1<tm1Hfu> PMID:10518505
- Odad2 (outer dynein arm docking complex subunit 2): Odad2<b2b643Clo>/Odad2<b2b643Clo> PMID:23849778
- Pcsk5 (proprotein convertase subtilisin/kexin type 5): Pcsk5<vcc>/Pcsk5<vcc> PMID:18519639
- Pdgfrb (platelet derived growth factor receptor, beta polypeptide): Pdgfrb<b2b2903Clo>/Pdgfrb<b2b2903Clo>
- Pigv (phosphatidylinositol glycan anchor biosynthesis, class V): Pigv<b2b2859Clo>/Pigv<b2b2859Clo>
- Pitx2 (paired-like homeodomain transcription factor 2): Pitx2<tm3.1Jfm>/Pitx2<tm3.1Jfm> PMID:12397115; Pitx2<tm3.1Jfm>/Pitx2<tm3.1Jfm> PMID:15475956
- Plxnd1 (plexin D1): Plxnd1<tm1Joe>/Plxnd1<tm1Joe> PMID:15239958; Plxnd1<b2b553Clo>/Plxnd1<b2b553Clo>; Plxnd1<b2b1863Clo>/Plxnd1<b2b1863Clo>; 1 more
- Prdm1 (PR domain containing 1, with ZNF domain): Prdm1<b2b1765Clo>/Prdm1<b2b1765Clo>
- Prrc2b (proline-rich coiled-coil 2B): Prrc2b<tm1a(EUCOMM)Wtsi>/Prrc2b<tm1a(EUCOMM)Wtsi>
- Psme4 (proteasome (prosome, macropain) activator subunit 4): Psme4<b2b1508Clo>/Psme4<b2b1508Clo>
- Rere (arginine glutamic acid dipeptide (RE) repeats): Rere<eyes3>/Rere<om> PMID:23451234
- Rpgrip1l (Rpgrip1-like): Rpgrip1l<tm1a(EUCOMM)Wtsi>/Rpgrip1l<tm1a(EUCOMM)Wtsi>
- Setd5 (SET domain containing 5): Setd5<tm1a(EUCOMM)Wtsi>/Setd5<+>
- Tbc1d32 (TBC1 domain family, member 32): Tbc1d32<b2b2284Clo>/Tbc1d32<b2b2284Clo>
- Tbx1 (T-box 1): Tbx1<tm1Dsr>/Tbx1<tm1Dsr> PMID:15469978; Tbx1<tm1.1Dsr>/Tbx1<tm1.1Dsr> PMID:15469978; Tbx1<tm1Pa>/Tbx1<tm1Pa> PMID:11242110; 1 more
- tga: tga/tga PMID:15548583
- Tulp4 (TUB like protein 4): Tulp4<tm1a(KOMP)Wtsi>/Tulp4<tm1a(KOMP)Wtsi> PMID:38115643
- Vangl2 (VANGL planar cell polarity 2): Vangl2<Lp>/Vangl2<Lp> PMID:11440971
- Vegfa (vascular endothelial growth factor A): Vegfa<tm1Pec>/Vegfa<tm1Pec> PMID:12539040; Vegfa<tm4Pec>/Vegfa<tm4Pec> PMID:12539040
- Zic2 (zinc finger protein of the cerebellum 2): Zic2<iso>/Zic2<iso> PMID:29992973
- Zic3 (zinc finger protein of the cerebellum 3): Zic3<tm1Bca>/Y PMID:23184148; Zic3<tm1Bca>/Zic3<tm1Bca> PMID:11959836; Zic3<tm1Bca>/Y PMID:11959836; 1 more

Phenotype: right aortic arch
the aortic arch lies to the right of the trachea and esophagus; results from persistence of the entire right dorsal arch and involution of a segment of the left arch
Identifier: MP:0004158
Synonyms: right sided aortic arch; right-sided aortic arch
Parent terms: is a abnormal aortic arch morphology
